Phenotype: adult optic lobe
Species: Drosophila melanogaster
Database: FlyBase phenotype annotations (phenotypic class, or the anatomical structure affected)
Description: A region of the adult brain that processes visual information from the compound eyes.
Identifier: FBbt:00003701
Synonyms: OL
Parent terms: is a multi-tissue structure; is a adult primary visual center; part of adult protocerebrum; part of visual system
Child terms with annotated genes: lamina (148); medulla (68); optic chiasma (6); optic lobe intrinsic columnar neuron (34); lobula complex (24); adult optic lobe glial cell (15); cell body rind of adult optic lobe (6)

Genes whose perturbation gives this phenotype (77):
- Adar (Adenosine deaminase acting on RNA): Adar<1F1> PMID:10966106; Adar<1F4> PMID:10966106
- alc (alicorn): alc<Ad2> (adult stage, somatic clone) PMID:18562613; alc<Δ12.125> (adult stage, somatic clone) PMID:18562613
- Ald1 (Aldolase 1): Aldo<m4> (progressive) PMID:22882183
- ana (anachronism): ana<1> (adult stage) PMID:7916657; ana<8> (third instar larval stage) PMID:7743929
- aos (argos): aos<W11> PMID:1606617; aos<257> PMID:8834476; aos<Δ7> PMID:9693145
- ari-1 (ariadne 1): ari-1<3747> PMID:10880484
- asp (abnormal spindle): asp<E3> (third instar larval stage) PMID:24142104
- ato (atonal): ato<1> PMID:8196767
- babo (baboon): babo<9> (somatic clone) PMID:16437159; babo<32> PMID:9887103
- Bar (Bar): Bar<BB>; Bar<BB> PMID:2511049
- bgm (bubblegum): bgm<1> PMID:10373116
- bi (bifid): bi<omb-1> PMID:1634996
- bib (big brain): bib<1> (embryonic stage) PMID:1295737
- br (broad): br<6> PMID:1936557; br<6> PMID:9485050; br<rbp-1> PMID:1936557; 6 more
- Cdk1 (Cyclin-dependent kinase 1): Cdk1<B47> PMID:8620832
- Cpes (Ceramide phosphoethanolamine synthase): Cpes<KO> PMID:30185559
- dare (defective in the avoidance of repellents): dare<34> PMID:10498693; dare<5> PMID:10498693; dare<4> PMID:10498693
- Dcp-1 (Death caspase-1): Dcp-1<Prev1> (P-stage) PMID:26022392
- DCP2 (Decapping protein 2): DCP2<tb>
- DCTN1-p150 (Dynactin 1, p150 subunit): DCTN1-p150<Gl-1> PMID:6816671
- disco (disconnected): disco<ex-5> PMID:1901262; disco<ex-10> PMID:1901262; disco<ex-1> PMID:1901262; 2 more
- Dmtn (Dementin): Dmtn<e01970> PMID:23409049
- drd (drop dead): drd<1> PMID:8494644
- Drice (Death related ICE-like caspase): Drice<Δ1> (P-stage) PMID:26022392; Drice<17> (P-stage) PMID:26022392
- drl (derailed): drl<R343> PMID:9767102; drl<2> PMID:9767102
- ebo (ellipsoid body open): ebo<KS234> PMID:8478679
- Egfr (Epidermal growth factor receptor): Egfr<f5> PMID:9693145
- elav (embryonic lethal abnormal vision): elav<19> (heat sensitive) PMID:8582616; elav<19> PMID:3935768
- exd (extradenticle): exd<1> (precursor) PMID:11180834
- ey (eyeless): ey<2> PMID:6402394; ey<D1Da> PMID:11153010; ey<1>; 1 more
- eya (eyes absent): eya<1> PMID:31950355
- fra (frazzled): fra<3> (somatic clone) PMID:22794263
- fur (fused rhabdomeres): fur<1> (adult stage) PMID:1653316
- gl (glass): gl<60j> PMID:11343659; gl<60j> (adult stage) PMID:26952983
- H217 (H217): H217<H217> PMID:9485050
- l(1)TK105 (lethal (1) TK105): l(1)TK105<1> PMID:1516819
- levy (levy): levy<1> PMID:17435251
- lz (lozenge): lz<50e> PMID:8923295
- Met (Methoprene-tolerant): Met<27> (prepupal stage) PMID:20181742
- mRNA-cap (mRNA-capping-enzyme): pir<5G10>; pir<5G10> PMID:9405700
- N (Notch): N<fa-1> (somatic clone) PMID:1900884; N<fa-3> (cell autonomous, somatic clone) PMID:1900884; N<fa-fx> (cell autonomous, somatic clone) PMID:1900884
- nerfin-1 (nervous fingers 1): nerfin-1<159> (larval stage, somatic clone) PMID:28242614
- NetB (Netrin-B): NetB<tm> PMID:22794263
- nofI (no object fixation I): nofI<B3> (adult stage)
- nofK (no object fixation K): nofK<B6> (adult stage)
- nofL (no object fixation L): nofL<B7> (adult stage)
- norpA (no receptor potential A): norpA<H43>
- ogre (optic ganglion reduced): ogre<unspecified>; ogre<4> PMID:3918900; ogre<2> PMID:3918900; 1 more
- P43 (P43): P43<1>
- Pcl (Polycomblike): Pcl<3-78.38> (adult stage, somatic clone) PMID:27381228; Pcl<27T7> (adult stage, somatic clone) PMID:27381228
- Pex19 (Peroxin 19): Pex19<ΔF7> PMID:29282281
- PlexA (Plexin A): PlexA<22> (P-stage) PMID:38738602
- Pten (Phosphatase and tensin homolog): Pten<117> (adult stage, somatic clone) PMID:19214224
- put (punt): put<Δ61> (somatic clone) PMID:16437159
- rho (rhomboid): rho<hs.PSt> PMID:9693145
- rol (reduced optic lobes): rol<1>; rol<1> PMID:11839276
- rst (roughest): rst<D>
- Sap-r (Saposin-related): Sap-r<2.2> (adult stage) PMID:28389479
- Sec15 (Secretory 15): Sec15<1> (somatic clone) PMID:15848801
- Sema1a (Semaphorin 1a): Sema1a<k13702> (P-stage) PMID:38738602
- sli (slit): sli<k04807b> PMID:31606342
- Smox (Smad on X): Smox<1> (somatic clone) PMID:16437159
- so (sine oculis): so<mda> PMID:11880353; so<1> PMID:12417651; so<1> PMID:11880353; 2 more
- sol (small optic lobes): sol<1078> PMID:1714593; sol<1> PMID:3104567
- spi (spitz): spi<1> PMID:9693145
- spongecake (spongecake): spongecake<1> PMID:9382801
- Svip (small VCP interacting protein): Svip<KO> PMID:33479240
- tkv (thickveins): tkv<8> (somatic clone) PMID:25501037
- trol (terribly reduced optic lobes): trol<sd> (third instar larval stage) PMID:7743929
- Uba2 (Ubiquitin-like activating enzyme 2): Uba2<N2> PMID:22745316; Uba2<C3> PMID:22745316
- un (uneven): un<1> PMID:6187612
- vacu (vacuous): vacu<ND12> PMID:12136022
- vap (vacuolar peduncle): vap<KS67> PMID:12529440
- vid (visual system disorganizer): vid<1> (somatic clone) PMID:9226435; vid<1> PMID:9226435
- Vsx1 (Visual system homeobox 1): Vsx1<GE8147> (pharate adult stage) PMID:18723351; Vsx1<A23> (pharate adult stage) PMID:18723351
- wfs1 (wolfram syndrome 1): wfs1<MI14041> (progressive) PMID:29357349
- zen (zerknullt): zen<7> PMID:6421639; zen<5> PMID:6421639; zen<4> PMID:6421639; 2 more

Further genes annotated to more specific terms (172):
scrib shi l(1)TK115 l(1)TK410 Marf sbb beta-Spec fz2 Nmnat CadN l(1)TK129 hep ru wgn hts dysc tutl hll shot Nlg4 Pak EndoB l(1)TK125 Liprin-alpha Lar
Wnt10 Vav Ptp69D Unc-115a Dscam2 gish Gyf Ephrin l(1)TK132 Wnt4 bur loqs comt Dscam1 l(1)TK401 l(1)TK110 l(1)TK237 hth egh robo3 otk lop l(1)TK121 l(1)TK412 Liprin-beta
l(1)TK218 shakB rdgB l(1)TK310 l(1)TK229 mbr CG13392 tweek not gek extra-lamina-fiber smo dpn Pex16 bif sicily Ubqn Lrrk l(1)TK223 ben CG2926 l(1)TK103 Alk fz Nf-YC
l(1)TK203 Vang l(1)TK313 l(1)TK302 dock beat-IV Sms vvl Nrk Med stan Ca-beta l(1)TK107 erm Moe brn dally l(1)TK136 Lis-1 acj6 sdk bsh l(1)TK102 Abi Pka-C3
wcy chif l(1)TK235 l(1)TK409 msn l(1)TK214 l(1)TK228 l(1)TK307 msi rdgA gtw pk Ras85D Nrx-1 l(1)TK239 sws Eph sd-9 vam l(1)TK207 brat dsh milt sd-2 Rich
Rrp4 sens side-VII l(1)TK128 seq l(1)TK243 InR SmB l(1)TK112 l(1)TK106 Syx1A l(1)TK236 DIP-beta sev MetRS-m eggroll S Shmt l(1)TK404 l(1)TK117 svp bmm l(1)TK114 l(1)TK222 kirre
ND-42 gogo EndoA Dg side-IV Pect loaf bnl Hem l(1)TK403 Fak l(1)TK226 l(1)TK308 fw Tet hh repo jeb Hdc sni Abl Idh3a
